# PMC11732233-mmc1.pdf-407-LOC101060181_ZNF44_ZNF44

Organism: Homo sapiens
Source: Harmonizome dataset Rummagene Transcription Factor Associations 2026
Set type: transcription factor
Association: gene-transcription factor associations from automated text-mining of biomedical literature
Measurement: association by text-mining

Genes (41):
- CELF3 (CUGBP Elav-like family member 3)
- MIER2 (MIER family member 2)
- PDAP1 (PDGFA associated protein 1)
- CD19 (CD19 molecule)
- LALBA (lactalbumin alpha)
- CD58 (CD58 molecule)
- ZNF134 (zinc finger protein 134)
- ITIH1 (inter-alpha-trypsin inhibitor heavy chain 1)
- HSPB7 (heat shock protein family B (small) member 7)
- CSTPP1 (centriolar satellite-associated tubulin polyglutamylase complex regulator 1)
- GADD45B (growth arrest and DNA damage inducible beta)
- APBB2 (amyloid beta precursor protein binding family B member 2)
- ZNF528 (zinc finger protein 528)
- PLAAT4 (phospholipase A and acyltransferase 4)
- HBS1L (HBS1 like translational GTPase)
- PROP1 (PROP paired-like homeobox 1)
- SIK3 (SIK family kinase 3)
- IDUA (alpha-L-iduronidase)
- KCNIP2 (potassium voltage-gated channel interacting protein 2)
- ATF6B (activating transcription factor 6 beta)
- NEDD9 (neural precursor cell expressed, developmentally down-regulated 9)
- FBXL5 (F-box and leucine rich repeat protein 5)
- ID4 (inhibitor of DNA binding 4)
- RAD52 (RAD52 DNA repair protein)
- CTH (cystathionine gamma-lyase)
- MKI67 (marker of proliferation Ki-67)
- SPATS2L (spermatogenesis associated serine rich 2 like)
- STK3 (serine/threonine kinase 3)
- FGF20 (fibroblast growth factor 20)
- POU3F1 (POU class 3 homeobox 1)
- ABHD18 (abhydrolase domain containing 18)
- CDH2 (cadherin 2)
- H2AZ2 (H2A.Z variant histone 2)
- ABI2 (abl interactor 2)
- MNS1 (meiosis specific nuclear structural 1)
- GNLY (granulysin)
- MLF1 (myeloid leukemia factor 1)
- FKBP11 (FKBP prolyl isomerase 11)
- NAA40 (N-alpha-acetyltransferase 40, NatD catalytic subunit)
- GFUS (GDP-L-fucose synthase)
- IFITM2 (interferon induced transmembrane protein 2)

Study: PMC11732233
